Relations of Homo sapiens DDIT3 in curated interaction databases, through Pathway Commons

DDIT3 interacts with ACTL6A (BioGRID) [PMID 30962207]; AMOTL2 (IntAct/BioGRID) [PMID 25416956]; ARID1A (BioGRID) [PMID 30962207]; ARID1B (BioGRID) [PMID 30962207]; ARID2 (BioGRID) [PMID 30962207]; ATF1 (BioGRID) [PMID 30962207]; ATF2 (BIND/IntAct/BioGRID) [PMID 12805554, 20102225, 23661758]; ATF3 (BIND/IntAct/BioGRID/HPRD) [PMID 8622660, 12805554, 20102225, 20211142, 23661758, 26264872 and 5 more]; ATF4 (BIND/IntAct/DIP/BioGRID/HPRD) [PMID 12805554, 18330356, 20102225, 23661758]; ATF7 (BIND/IntAct/BioGRID) [PMID 12805554, 20102225, 33961781]; ATPAF2 (IntAct/BioGRID) [PMID 25416956]; BACH1 (IntAct/BioGRID) [PMID 20102225, 23661758]; BACH2 (IntAct/BioGRID) [PMID 23661758]; BATF (BIND/IntAct/DIP/BioGRID/HPRD) [PMID 12805554, 16189514, 18330356, 20102225, 23661758, 27107012]; BATF2 (IntAct/BioGRID) [PMID 23661758]; BATF3 (BIND/IntAct/BioGRID) [PMID 12805554, 20102225, 20211142, 23661758, 25416956, 32296183]; CDK6 (IntAct/BioGRID) [PMID 22094256]; CEBPA (BIND/IntAct/BioGRID) [PMID 12805554, 20102225, 23661758, 27555288, 33961781]; CEBPB (BIND/IntAct/BioGRID/HPRD) [PMID 1547942, 8662954, 12706815, 12805554, 15775988, 20102225 and 2 more]; CEBPD (BIND/IntAct) [PMID 12805554, 20102225]; CEBPE (BIND/IntAct/BioGRID/HPRD) [PMID 12805554, 15588942, 20211142, 23661758]; CEBPG (BIND/IntAct/BioGRID/HPRD) [PMID 12618752, 12805554, 16189514, 20102225, 20211142, 23661758 and 2 more]; COPS3 (BioGRID) [PMID 23213463]; COPS7A (BioGRID) [PMID 23213463]; COPS8 (BioGRID) [PMID 23213463].
DDIT3 interacts with CRACR2A (IntAct/BioGRID) [PMID 32296183]; CREB3 (BIND/IntAct/BioGRID) [PMID 12805554, 20102225, 23661758]; CREB3L1 (IntAct/BioGRID) [PMID 23661758]; CREB5 (BIND) [PMID 12805554]; CREBBP (BioGRID) [PMID 20829347]; CREBL2 (IntAct/BioGRID) [PMID 32296183]; CSNK2A1 (BioGRID/HPRD) [PMID 12876286]; CUL1 (BioGRID) [PMID 23213463]; CUL3 (BioGRID) [PMID 23213463]; DBP (BIND/IntAct/BioGRID) [PMID 12805554, 21988832, 23661758]; DGCR2 (IntAct/BioGRID) [PMID 21988832]; DNMT3L (BioGRID) [PMID 24952347]; DPF2 (BioGRID) [PMID 30962207]; DPF3 (BioGRID) [PMID 30962207]; DRC12 (IntAct/BioGRID) [PMID 25416956]; EMSY (IntAct/BioGRID) [PMID 25416956, 32296183]; EP300 (IntAct/BioGRID) [PMID 17872950, 21988832, 24270407]; EPAS1 (BioGRID) [PMID 23661758]; EWSR1 (BioGRID) [PMID 30962207]; F2 (IntAct/BioGRID) [PMID 21988832]; FANCA (BioGRID) [PMID 28215707]; FOS (BIND/IntAct/BioGRID/HPRD) [PMID 10523647, 12805554, 20102225, 23661758, 26264872, 29997244 and 2 more]; FOSB (BIND) [PMID 12805554]; FOSL1 (BIND/IntAct/BioGRID) [PMID 12805554, 23661758]; FOSL2 (BIND/IntAct/BioGRID) [PMID 12805554, 20102225, 25416956, 27107012, 32296183].
DDIT3 interacts with FUS (BioGRID) [PMID 30962207]; G3BP1 (IntAct) [PMID 34799561]; G3BP2 (IntAct) [PMID 34799561]; GABBR1 (BioGRID) [PMID 16081421]; GABBR2 (BioGRID) [PMID 16081421]; GFAP (IntAct) [PMID 32814053]; GIMAP6 (BioGRID) [PMID 32296183]; GIPC1 (IntAct/DIP/BioGRID) [PMID 18330356]; GOPC (BioGRID) [PMID 33961781]; GP1BA (BioGRID) [PMID 21988832]; HDAC1 (BioGRID) [PMID 17872950, 22242125]; HDAC5 (BioGRID) [PMID 17872950]; HDAC6 (BioGRID) [PMID 17872950]; HLF (BIND/IntAct) [PMID 12805554, 20102225, 23661758]; HOXA5 (IntAct/BioGRID) [PMID 20211142]; HSD17B14 (IntAct/BioGRID/HPRD) [PMID 16189514, 25416956, 27107012, 32296183]; HSF2 (BioGRID) [PMID 33961781]; HSPA5 (BioGRID) [PMID 28947141]; IKBKG (IntAct/BioGRID) [PMID 21988832]; JDP2 (IntAct/BioGRID) [PMID 32296183]; JPH3 (IntAct) [PMID 32814053]; JUN (IntAct/BioGRID/HPRD) [PMID 10523647, 23661758]; JUNB (IntAct/BioGRID) [PMID 20102225, 23661758]; JUND (BioGRID/HPRD) [PMID 10523647]; KEAP1 (BioGRID) [PMID 23213463].
DDIT3 interacts with KIF20A (BioGRID) [PMID 31586073]; KPNA2 (BioGRID) [PMID 21988832]; LMO2 (IntAct/BioGRID) [PMID 25416956]; LNX1 (IntAct/BioGRID) [PMID 32296183]; MAFF (IntAct/BioGRID) [PMID 23661758]; MAFG (BIND/IntAct/BioGRID) [PMID 12805554, 23661758]; MAFK (BIND) [PMID 12805554]; MAPK14 (BioGRID/HPRD) [PMID 8650547]; MCMBP (IntAct/BioGRID/HPRD) [PMID 16189514, 32296183]; MLXIPL (BioGRID) [PMID 34461288]; MTFR1 (BioGRID) [PMID 33961781]; MTFR2 (BioGRID) [PMID 33961781]; NFE2L2 (IntAct/BioGRID) [PMID 32911434]; NFIL3 (BIND/IntAct/BioGRID) [PMID 12805554, 20102225, 23661758]; PBRM1 (BioGRID) [PMID 30962207]; PCM1 (IntAct/BioGRID) [PMID 27107012, 33961781]; PICALM (HPRD) [PMID 1547942]; POLR1D (IntAct/BioGRID) [PMID 21988832]; PPIB (BioGRID) [PMID 24270407]; PPP1R12A (BioGRID) [PMID 33961781]; PRKN (BioGRID) [PMID 28522833]; RABGAP1 (BioGRID) [PMID 33961781]; RAI1 (IntAct/BioGRID) [PMID 20211142]; RET (BioGRID) [PMID 27107012, 33961781]; RIGI (BioGRID) [PMID 32513696].
DDIT3 interacts with RPS3 (BioGRID) [PMID 29371697]; RPS3A (BioGRID/HPRD) [PMID 10713066]; RTL6 (IntAct/BioGRID) [PMID 20562859, 33961781]; SMARCA2 (BioGRID) [PMID 30962207]; SMARCA4 (BioGRID) [PMID 30962207]; SMARCB1 (BioGRID) [PMID 30962207]; SMARCC1 (BioGRID) [PMID 30962207]; SMARCC2 (BioGRID) [PMID 30962207]; SMARCD1 (BioGRID) [PMID 30962207]; SMARCD2 (BioGRID) [PMID 30962207]; SMARCD3 (BioGRID) [PMID 30962207]; SMARCE1 (BioGRID) [PMID 30962207]; SNAPC5 (IntAct/BioGRID) [PMID 25416956]; SPOP (IntAct/BioGRID/HPRD) [PMID 16189514, 24990631]; SRA1 (BioGRID) [PMID 20398657]; SS18 (BioGRID) [PMID 30962207]; SSX2 (BioGRID) [PMID 30962207]; SSX2B (BioGRID) [PMID 30962207]; SSX3 (IntAct/BioGRID) [PMID 20211142]; TAF15 (BioGRID) [PMID 30962207]; TEDC1 (IntAct/DIP/BioGRID) [PMID 18330356, 20562859, 33961781]; TEF (BIND) [PMID 12805554]; TLK1 (BioGRID) [PMID 33961781]; TLK2 (BioGRID) [PMID 33961781]; TNFRSF10B (IntAct) [PMID 20686688].
DDIT3 interacts with TNFSF12 (IntAct/BioGRID) [PMID 25416956, 32296183]; TRIB3 (BIND/BioGRID/HPRD) [PMID 15775988, 17872950]; TXN2 (IntAct/BioGRID) [PMID 32296183]; TXNDC2 (IntAct/BioGRID) [PMID 32296183]; VPS37C (IntAct/BioGRID) [PMID 25416956, 32296183]; ZBTB25 (IntAct/BioGRID) [PMID 25416956]; ZC3H14 (IntAct/BioGRID) [PMID 25416956]; ZSCAN31 (IntAct/BioGRID) [PMID 20211142].
DDIT3 is in a complex with ATF2 (IntAct) [PMID 14681455, 20102225, 23661758, 28186491, 31799611]; ATF3 (IntAct) [PMID 8622660, 14681455, 23661758, 28186491, 32922364]; ATF4 (IntAct) [PMID 14681455, 23661758, 28186491, 28566324]; ATF7 (IntAct) [PMID 14681455, 20102225, 23661758, 28186491]; BACH1 (IntAct) [PMID 14681455, 23661758, 28186491, 33809182]; BATF (IntAct) [PMID 14681455, 23661758, 28186491]; BATF2 (IntAct) [PMID 14681455, 23661758, 28186491]; BATF3 (IntAct) [PMID 14681455, 23661758, 28186491]; CEBPA (IntAct) [PMID 8657121, 14681455, 23850759]; CEBPB (IntAct) [PMID 8657121, 14681455, 23850759, 28186491]; TRIB3 (CORUM) [PMID 15775988].